Organism: Homo sapiens
Source: Human Phenotype Ontology gene annotations

Genes with this phenotype in their diseases (71):
- ABCC6 (ATP binding cassette subfamily C member 6): Generalized arterial calcification of infancy (ORPHA:51608, occasional)
- ADAMTS3 (ADAM metallopeptidase with thrombospondin type 1 motif 3): Hennekam syndrome (ORPHA:2136, occasional)
- AGGF1 (angiogenic factor with G-patch and FHA domains 1): Capillary-lymphatic-venous malformation with segmental distribution (ORPHA:90308, occasional)
- AHCY (adenosylhomocysteinase): S-adenosylhomocysteine hydrolase deficiency (ORPHA:88618, frequent)
- ALG8 (ALG8 alpha-1,3-glucosyltransferase): ALG8-CDG (ORPHA:79325, frequent)
- ALG9 (ALG9 alpha-1,2-mannosyltransferase): ALG9-CDG (ORPHA:79328, occasional)
- ASAH1 (N-acylsphingosine amidohydrolase 1): Farber disease (ORPHA:333, very rare)
- BSND (barttin CLCNK type accessory subunit beta): Bartter disease type 4A (OMIM:602522)
- CASP10 (caspase 10): Autoimmune lymphoproliferative syndrome (ORPHA:3261, very rare)
- CCBE1 (collagen and calcium binding EGF domains 1): Hennekam syndrome (ORPHA:2136, occasional)
- CDAN1 (codanin 1): anemia, congenital dyserythropoietic, type 1a (OMIM:224120)
- COL11A1 (collagen type XI alpha 1 chain): fibrochondrogenesis 1 (OMIM:228520)
- COL2A1 (collagen type II alpha 1 chain): Platyspondylic dysplasia, Torrance type (ORPHA:85166, frequent); achondrogenesis type II (OMIM:200610)
- DYNC2H1 (dynein cytoplasmic 2 heavy chain 1): Short rib-polydactyly syndrome, Verma-Naumoff type (ORPHA:93271, frequent)
- DYNC2I1 (dynein 2 intermediate chain 1): Short rib-polydactyly syndrome, Verma-Naumoff type (ORPHA:93271, frequent)
- DYNC2I2 (dynein 2 intermediate chain 2): Short rib-polydactyly syndrome, Verma-Naumoff type (ORPHA:93271, frequent)
- ENPP1 (ectonucleotide pyrophosphatase/phosphodiesterase 1): Generalized arterial calcification of infancy (ORPHA:51608, occasional)
- EPB41 (erythrocyte membrane protein band 4.1): Hereditary elliptocytosis (ORPHA:288, very rare)
- ESAM (endothelial cell adhesion molecule): neurodevelopmental disorder with intracranial hemorrhage, seizures, and spasticity (OMIM:620371, 1/1)
- FAS (Fas cell surface death receptor): Autoimmune lymphoproliferative syndrome (ORPHA:3261, very rare)
- FASLG (Fas ligand): Autoimmune lymphoproliferative syndrome (ORPHA:3261, very rare)
- FAT4 (FAT atypical cadherin 4): Hennekam syndrome (ORPHA:2136, occasional)
- FIG4 (FIG4 phosphoinositide 5-phosphatase): Yunis-Varon syndrome (ORPHA:3472, occasional); Yunis-Varon syndrome (OMIM:216340)
- FLNB (filamin B): Boomerang dysplasia (ORPHA:1263, frequent)
- GBA1 (glucosylceramidase beta 1): Gaucher disease type 3 (ORPHA:77261, frequent)
- GBE1 (1,4-alpha-glucan branching enzyme 1): glycogen storage disease due to glycogen branching enzyme deficiency (OMIM:232500)
- GLB1 (galactosidase beta 1): GM1 gangliosidosis type 1 (ORPHA:79255, occasional); GM1 gangliosidosis type 1 (OMIM:230500, 8/130)
- GPI (glucose-6-phosphate isomerase): Hemolytic anemia due to glucophosphate isomerase deficiency (ORPHA:712, occasional)
- GUSB (glucuronidase beta): Mucopolysaccharidosis type 7 (ORPHA:584, frequent); mucopolysaccharidosis type 7 (OMIM:253220, 56/119)
- GYPC (glycophorin C (Gerbich blood group)): Hereditary elliptocytosis (ORPHA:288, very rare)
- HADHA (hydroxyacyl-CoA dehydrogenase trifunctional multienzyme complex subunit alpha): mitochondrial trifunctional protein deficiency 1 (OMIM:609015)
- HBA1 (hemoglobin subunit alpha 1): Hemoglobin Bart's fetalis syndrome (ORPHA:163596, very frequent)
- HBA2 (hemoglobin subunit alpha 2): Hemoglobin Bart's fetalis syndrome (ORPHA:163596, very frequent)
- HSPG2 (heparan sulfate proteoglycan 2): Dyssegmental dysplasia, Silverman-Handmaker type (ORPHA:1865, occasional)
- HYAL2 (hyaluronidase 2): Muggenthaler-Chowdhury-Chioza syndrome (OMIM:621063, 1/1)
- IFT80 (intraflagellar transport 80): Short rib-polydactyly syndrome, Verma-Naumoff type (ORPHA:93271, frequent)
- KIAA0586 (KIAA0586): short-rib thoracic dysplasia 14 with polydactyly (OMIM:616546, 1/8)
- KIF20A (kinesin family member 20A): cardiomyopathy, familial restrictive, 6 (OMIM:619433, 1/2)
- KLF1 (KLF transcription factor 1): anemia, congenital dyserythropoietic, type IVa (OMIM:613673, 1/4)
- LBR (lamin B receptor): Greenberg dysplasia (OMIM:215140, 7/8)
- LYN (LYN proto-oncogene, Src family tyrosine kinase): autoinflammatory disease, systemic, with vasculitis (OMIM:620376, 1/2)
- MECOM (MDS1 and EVI1 complex locus): radioulnar synostosis with amegakaryocytic thrombocytopenia 2 (OMIM:616738, 1/3)
- MGAT2 (alpha-1,6-mannosyl-glycoprotein 2-beta-N-acetylglucosaminyltransferase): MGAT2-CDG (ORPHA:79329, occasional)
- MMACHC (metabolism of cobalamin associated C): Methylmalonic acidemia with homocystinuria, type cblC (ORPHA:79282, occasional)
- NEK1 (NIMA related kinase 1): short-rib thoracic dysplasia 6 with or without polydactyly (OMIM:263520)
- NEK9 (NIMA related kinase 9): NEK9-related lethal skeletal dysplasia (OMIM:617022, 1/5)
- NEU1 (neuraminidase 1): sialidosis type 2 (OMIM:256550)
- NEXN (nexilin F-actin binding protein): autosomal recessive dilated cardiomyopathy 2M (OMIM:621261, 1/1)
- NSF (N-ethylmaleimide sensitive factor, vesicle fusing ATPase): developmental and epileptic encephalopathy 96 (OMIM:619340, 1/2)
- PIGA (phosphatidylinositol glycan anchor biosynthesis class A): multiple congenital anomalies-hypotonia-seizures syndrome 2 (OMIM:300868)
- PIK3CA (phosphatidylinositol-4,5-bisphosphate 3-kinase catalytic subunit alpha): Capillary-lymphatic-venous malformation with segmental distribution (ORPHA:90308, occasional)
- PKLR (pyruvate kinase L/R): Hemolytic anemia due to red cell pyruvate kinase deficiency (ORPHA:766, frequent)
- PLD1 (phospholipase D1): cardiac valvular defect, developmental (OMIM:212093)
- PTH1R (parathyroid hormone 1 receptor): chondrodysplasia Blomstrand type (OMIM:215045, 2/2); Blomstrand lethal chondrodysplasia (ORPHA:50945, frequent)
- RHD (Rh blood group D antigen): Rh isoimmunization (OMIM:619462)
- RYR1 (ryanodine receptor 1): congenital multicore myopathy with external ophthalmoplegia (OMIM:255320)
- SCN5A (sodium voltage-gated channel alpha subunit 5): long QT syndrome 3 (OMIM:603830, 1/1)
- SLC17A5 (solute carrier family 17 member 5): free sialic acid storage disease, infantile form (OMIM:269920)
- SLC26A2 (solute carrier family 26 member 2): achondrogenesis type IB (OMIM:600972); Achondrogenesis type 1B (ORPHA:93298, very frequent)
- SNAPIN (SNAP associated protein): neurodevelopmental disorder with structural brain abnormalities and craniofacial abnormalities (OMIM:621393, 1/1)
- SOX18 (SRY-box transcription factor 18): Hypotrichosis-lymphedema-telangiectasia-renal defect syndrome (ORPHA:69735, occasional)
- SPTA1 (spectrin alpha, erythrocytic 1): Hereditary elliptocytosis (ORPHA:288, very rare)
- SPTB (spectrin beta, erythrocytic): Hereditary elliptocytosis (ORPHA:288, very rare)
- TAFAZZIN (tafazzin, phospholipid-lysophospholipid transacylase): Barth syndrome (ORPHA:111, occasional)
- TALDO1 (transaldolase 1): Transaldolase deficiency (ORPHA:101028, frequent)
- TAPT1 (transmembrane anterior posterior transformation 1): complex lethal osteochondrodysplasia (OMIM:616897)
- TRIM37 (tripartite motif containing 37): mulibrey nanism (OMIM:253250, 1/42)
- TRIP11 (thyroid hormone receptor interactor 11): achondrogenesis type IA (OMIM:200600); Achondrogenesis type 1A (ORPHA:93299, very frequent)
- VAC14 (VAC14 component of PIKFYVE complex): Yunis-Varon syndrome (ORPHA:3472, occasional)
- WDR35 (WD repeat domain 35): cranioectodermal dysplasia 2 (OMIM:613610); Short rib-polydactyly syndrome, Verma-Naumoff type (ORPHA:93271, frequent); short-rib thoracic dysplasia 7 with or without polydactyly (OMIM:614091)
- WNT7A (Wnt family member 7A): Phocomelia, Schinzel type (ORPHA:2879, occasional)

Genes in whose patients this phenotype was looked for and not seen (2):
- ALG9 : ALG9-congenital disorder of glycosylation (OMIM:608776, 0/4)
- CHRNG (cholinergic receptor nicotinic gamma subunit): autosomal recessive multiple pterygium syndrome (OMIM:265000, 0/3)

Further genes annotated to more specific terms (65):
- RRAGC (Ras related GTP binding C)
- ALPK3 (alpha kinase 3)
- UROD (uroporphyrinogen decarboxylase)
- MDFIC (MyoD family inhibitor domain containing)
- DST (dystonin)
- RPL9 (ribosomal protein L9)
- NR1H4 (nuclear receptor subfamily 1 group H member 4)
- YWHAZ (tyrosine 3-monooxygenase/tryptophan 5-monooxygenase activation protein zeta)
- RPL5 (ribosomal protein L5)
- RPS17 (ribosomal protein S17)
- SCN4A (sodium voltage-gated channel alpha subunit 4)
- ALG1 (ALG1 chitobiosyldiphosphodolichol beta-mannosyltransferase)
- GATB (glutamyl-tRNA amidotransferase subunit B)
- NDUFB10 (NADH:ubiquinone oxidoreductase subunit B10)
- RPL11 (ribosomal protein L11)
- RPL8 (ribosomal protein L8)
- RPS26 (ribosomal protein S26)
- FLT4 (fms related receptor tyrosine kinase 4)
- RPL26 (ribosomal protein L26)
- GATA1 (GATA binding protein 1)
- PMM2 (phosphomannomutase 2)
- ADA2 (adenosine deaminase 2)
- CRLS1 (cardiolipin synthase 1)
- RPS27 (ribosomal protein S27)
- RPS20 (ribosomal protein S20)
- FOXC2 (forkhead box C2)
- CARS2 (cysteinyl-tRNA synthetase 2, mitochondrial)
- COL1A2 (collagen type I alpha 2 chain)
- HEATR3 (HEAT repeat containing 3)
- NPHP3 (nephrocystin 3)
- RPL27 (ribosomal protein L27)
- RPS29 (ribosomal protein S29)
- RPS10 (ribosomal protein S10)
- LZTR1 (leucine zipper like post translational regulator 1)
- RPS19 (ribosomal protein S19)
- RPL18 (ribosomal protein L18)
- LARS2 (leucyl-tRNA synthetase 2, mitochondrial)
- NEK8 (NIMA related kinase 8)
- RPL35 (ribosomal protein L35)
- RPS28 (ribosomal protein S28)
- PIEZO1 (piezo type mechanosensitive ion channel component 1 (Er blood group))
- GRIP1 (glutamate receptor interacting protein 1)
- TSR2 (TSR2 ribosome maturation factor)
- RPS24 (ribosomal protein S24)
- EPHB4 (EPH receptor B4)
- RPS7 (ribosomal protein S7)
- GAA (alpha glucosidase)
- RPS6KC1 (ribosomal protein S6 kinase C1)
- COL1A1 (collagen type I alpha 1 chain)
- RPL31 (ribosomal protein L31)
- UROS (uroporphyrinogen III synthase)
- PPP3CA (protein phosphatase 3 catalytic subunit alpha)
- QRSL1 (glutaminyl-tRNA amidotransferase subunit QRSL1)
- RPL35A (ribosomal protein L35a)
- MCM10 (minichromosome maintenance 10 replication initiation factor)
- GATC (glutamyl-tRNA amidotransferase subunit C)
- RPL15 (ribosomal protein L15)
- THOC2 (THO complex subunit 2)
- THSD1 (thrombospondin type 1 domain containing 1)
- FOXF1 (forkhead box F1)
- MUSK (muscle associated receptor tyrosine kinase)
- SLC35D1 (solute carrier family 35 member D1)
- RPS15A (ribosomal protein S15a)
- CTSA (cathepsin A)
- CALCRL (calcitonin receptor like receptor)

Phenotype: Hydrops fetalis
The abnormal accumulation of fluid in two or more fetal compartments, including ascites, pleural effusion, pericardial effusion, and skin edema.
Identifier: HP:0001789
Parent terms: is a Edema; is a Abnormal fetal morphology
Child terms with annotated genes: Nonimmune hydrops fetalis (72)
